GO term: antigen processing and presentation
Species: Mus musculus
Database: Gene Ontology annotations
Description: The process in which an antigen-presenting cell expresses antigen (peptide or lipid) on its cell surface in association with an MHC protein complex.
Identifier: GO:0019882
Synonyms: antigen presentation; antigen processing
Parent terms: is a immune system process
Child terms with annotated genes: B cell antigen processing and presentation (2); T cell antigen processing and presentation (5); dendritic cell antigen processing and presentation (7); antigen processing and presentation via MHC class Ib (32); antigen processing and presentation of peptide or polysaccharide antigen via MHC class II (24); antigen processing and presentation following phagocytosis (1); antigen processing and presentation of endogenous antigen (34); antigen processing and presentation of exogenous antigen (38); antigen processing and presentation of peptide antigen (69)
Aspect: biological process
Evidence codes: IBA biological aspect of ancestor; IDA direct assay; IEA electronic annotation; IMP mutant phenotype; ISA sequence alignment; ISO sequence orthology

Genes annotated directly (25):
- Ap3b1 (adaptor-related protein complex 3, beta 1 subunit): acts upstream of or within, IMP PMID:14557411
- Ap3d1 (adaptor-related protein complex 3, delta 1 subunit): acts upstream of or within, IMP PMID:14557411
- Cd1d1 (CD1d1 antigen): acts upstream of or within, IDA PMID:11754812
- Cd74 (CD74 antigen (invariant polypeptide of major histocompatibility complex, class II antigen-associated)): acts upstream of or within, IDA PMID:11754812; IDA PMID:3864916; IDA PMID:7985028; IMP PMID:9432982 | involved in, IEA; IBA
- Ext1 (exostosin glycosyltransferase 1): acts upstream of or within, IMP (part of lymphocyte migration into lymphoid organs) PMID:23733868
- Flt3 (FMS-like tyrosine kinase 3): acts upstream of or within, IMP PMID:20457904
- Gba1 (glucosylceramidase beta 1): acts upstream of or within, IMP PMID:22665763
- H2-Aa (histocompatibility 2, class II antigen A, alpha): acts upstream of or within, IDA PMID:9432982 | involved in, IEA
- H2-Ab1 (histocompatibility 2, class II antigen A, beta 1): acts upstream of or within, IDA PMID:9432982 | involved in, IEA
- H2-DMa (histocompatibility 2, class II, locus DMa): acts upstream of or within, IDA PMID:11148202; IDA PMID:7584146; IDA PMID:7985028; IMP PMID:9432982 | involved in, IEA
- H2-DMb1 (histocompatibility 2, class II, locus Mb1): acts upstream of or within, IDA PMID:11148202 | involved in, IEA
- H2-DMb2 (histocompatibility 2, class II, locus Mb2): acts upstream of or within, IDA PMID:11148202; IDA PMID:7584146; ISA PMID:2508088 | involved in, IEA
- H2-Oa (histocompatibility 2, O region alpha locus): acts upstream of or within, IMP PMID:11069069 | involved in, IEA
- H2-Q1 (histocompatibility 2, Q region locus 1): acts upstream of or within, IMP PMID:20038604 | involved in, IEA
- Ifng (interferon gamma): acts upstream of or within, IDA PMID:15356141
- Ighg2a (immunoglobulin heavy constant gamma 2A): acts upstream of or within, IDA PMID:11854359
- Ighm (immunoglobulin heavy constant mu): acts upstream of or within, IDA PMID:11854359
- Psap (prosaposin): acts upstream of or within, IMP PMID:14684827
- Psmb8 (proteasome (prosome, macropain) subunit, beta type 8 (large multifunctional peptidase 7)): acts upstream of or within, IMP PMID:15356141
- Psmb9 (proteasome (prosome, macropain) subunit, beta type 9 (large multifunctional peptidase 2)): acts upstream of or within, IDA PMID:15356141; IMP PMID:15356141
- Rab32 (RAB32, member RAS oncogene family): involved in, ISO
- Rab34 (RAB34, member RAS oncogene family): involved in, ISO
- Relb (Relb proto-oncogene, NFKB subunit): acts upstream of or within, IMP PMID:7845467
- Unc93b1 (unc-93 homolog B1, TLR signaling regulator): acts upstream of or within, IMP PMID:20457904
- Wdfy4 (WD repeat and FYVE domain containing 4): acts upstream of or within, IMP PMID:30409884 | involved in, IBA

Genes annotated directly: involved in, IEA; ISO (9):
Rab3c, Rab10, Rab4a, Rab33a, Rab27a, Rab35, Rab8b, Rab3b, Rab5b

Genes annotated directly: involved in, IEA (8):
H2-D1, H2-Ea, H2-Eb1, H2-Eb2, H2-K1, H2-L, H2-Ob, H2-Q2

Further genes annotated to more specific terms (69):
Atg5, Traf6, H2-Q7, Ide, Raet1b, Lgmn, Raet1c, Washc1, Ctss, Tapbp, Rftn1, H60b, Fcgr1, Tap1, Mpeg1, H2-M11, Ctse, H2-T5, H2-Q8, H2-M2, Pikfyve, Pdia3, B2m, Abcc1, Azgp1,
H2-Q10, Treml4, Ctsl, Raet1a, Clec4a4, H2-T23, Marchf8, H60c, Kdm5d, Tapbpl, Calr, Fcgr2b, Erap1, H2-M10.1, Marchf1, H2-M9, Raet1d, H2-Q9, Bag6, Clec4a1, H2-T3, Fcgr3, Slc11a1, Psme1, Fcer1g,
Psme2, H2-M3, Fcgr4, Clec4a3, H2-M1, Mfsd6, Icam1, Ifi30, H2-Q6, Clec4a2, Fcer2a, Ighe, Trex1, H2-T24, Arl8b, Get3, Raet1e, Mr1, Tap2
